positive regulation of protein targeting to membrane
Homo sapiens, Gene Ontology annotations

Any process that increases the frequency, rate or extent of the process of directing proteins towards a membrane, usually using signals contained within the protein.

Identifier: GO:0090314
Parent terms: is a positive regulation of cellular process; is a regulation of protein targeting to membrane; is a positive regulation of establishment of protein localization
Regulates: positively regulates protein targeting to membrane
Aspect: biological process
Evidence codes: IBA biological aspect of ancestor; IDA direct assay; IEA electronic annotation; IMP mutant phenotype; ISS sequence or structural similarity; NAS non-traceable author statement

Genes annotated directly (16):
- AKT2 (AKT serine/threonine kinase 2): involved in, ISS; IEA
- C2CD5 (C2 calcium dependent domain containing 5): involved in, IMP PMID:21907143; IBA
- CEMIP (cell migration inducing hyaluronidase 1): involved in, IDA PMID:23990668
- CIB1 (calcium and integrin binding 1): involved in, IMP PMID:19854831
- ERBB2 (erb-b2 receptor tyrosine kinase 2): involved in, IDA PMID:20010870
- FYN (FYN proto-oncogene, Src family tyrosine kinase): involved in, ISS (occurs in cerebral cortex neuron; part of response to amyloid-beta; has input GRIN2B; regulates calcium ion import across plasma membrane); IEA
- HRAS (HRas proto-oncogene, GTPase): involved in, IMP PMID:11022048
- ITGAM (integrin subunit alpha M): involved in, ISS (occurs in midbrain; occurs in glial cell; part of cellular response to stress)
- ITGB1BP1 (integrin subunit beta 1 binding protein 1): involved in, ISS; IEA
- ITGB2 (integrin subunit beta 2): involved in, NAS (occurs in midbrain; occurs in glial cell; part of cellular response to stress; regulates transport of NCF1) PMID:18981141
- KCNB1 (potassium voltage-gated channel subfamily B member 1): involved in, IDA PMID:19074135; ISS; IEA
- MIEF1 (mitochondrial elongation factor 1): involved in, IDA PMID:23283981
- MIEF2 (mitochondrial elongation factor 2): involved in, IDA PMID:23283981
- PRNP (prion protein (Kanno blood group)): involved in, ISS (occurs in cerebral cortex neuron; part of response to amyloid-beta; has input GRIN2B; regulates calcium ion import across plasma membrane); IEA
- TCAF1 (TRPM8 channel associated factor 1): involved in, IMP PMID:25559186; IBA; IEA
- TCAF2 (TRPM8 channel associated factor 2): involved in, IMP PMID:25559186; IEA

Genes annotated directly: involved in, IEA (5):
- A0ABJ7H8I7
- HPCA (hippocalcin)
- PAK1 (p21 (RAC1) activated kinase 1)
- STOM (stomatin)
- TCAF2C (TRPM8 channel associated factor 2C)

Genes annotated directly: involved in, ISS (4):
ANK3 CHP1 MTCL1 PDZK1

Shown not to apply (2):
- MIEF1 : involved in, IDA PMID:23921378
- MIEF2 : involved in, IDA PMID:23921378

Complexes and other annotated entities (1):
- Integrin alphaM-beta2 complex: involved in, ISS (occurs in midbrain; occurs in glial cell; part of cellular response to stress)
